Organism: Drosophila melanogaster
Source: Gene Ontology annotations
Aspect: cellular component
Evidence codes: IBA biological aspect of ancestor; IEA electronic annotation; ISS sequence or structural similarity

Genes annotated directly (3):
- CG5608 (uncharacterized protein): part of, IEA; IBA
- fab1 (fab1 kinase): part of, ISS
- FIG4 (FIG4 phosphoinositide 5-phosphatase): part of, ISS

GO term: PAS complex
A phosphatidylinositol kinase complex that contains a phosphatidylinositol-3-phosphate 5-kinase subunit (Fab1p in yeast; PIKFYVE in mammals), a kinase activator, and a phosphatase, and may also contain additional proteins; it is involved in regulating the synthesis and turnover of phosphatidylinositol 3,5-bisphosphate. In mammals the complex is composed of PIKFYVE, FIG4 and VAC14. In yeast it is composed of Atg18p, Fig4p, Fab1p, Vac14p and Vac7p.
Identifier: GO:0070772
Parent terms: is a transferase complex, transferring phosphorus-containing groups; is a membrane protein complex; part of vacuolar membrane
